# rno04510 Focal adhesion

Organism: Rattus norvegicus
Source: miEAA, miRWalk Pathways mature

microRNAs (20):
rno-miR-1-3p, rno-miR-124-3p, rno-miR-132-3p, rno-miR-133a-3p, rno-miR-133b-3p, rno-miR-15a-5p, rno-miR-15b-5p, rno-miR-16-5p, rno-miR-206-3p, rno-miR-21-5p, rno-miR-290, rno-miR-29a-3p, rno-miR-29b-3p, rno-miR-29c-3p, rno-miR-320-3p, rno-miR-322-5p, rno-miR-378a-3p, rno-miR-384-5p, rno-miR-494-3p, rno-miR-98-5p
